# Ectopic Pregnancy

Organism: Homo sapiens
Source: miEAA, HMDD precursor

microRNAs (11):
hsa-mir-873, hsa-mir-525, hsa-mir-30a, hsa-mir-337, hsa-mir-323a, hsa-mir-223, hsa-mir-451a, hsa-mir-517a, hsa-mir-1288, hsa-mir-519d, hsa-mir-196b
